Organism: Homo sapiens
Source: Harmonizome dataset PFOCR Pathway Figure Associations 2024
Set type: pathway
Association: protein-pathway associations extracted from figures in published literature
Measurement: association by literature curation

Genes (19):
- BUB1 (BUB1 mitotic checkpoint serine/threonine kinase)
- CDK2 (cyclin dependent kinase 2)
- CDC7 (cell division cycle 7)
- SMAD2 (SMAD family member 2)
- ORC2 (origin recognition complex subunit 2)
- PCNA (proliferating cell nuclear antigen)
- F2 (coagulation factor II, thrombin)
- BUB3 (BUB3 mitotic checkpoint protein)
- SMAD3 (SMAD family member 3)
- SKP2 (S-phase kinase associated protein 2)
- ORC3 (origin recognition complex subunit 3)
- MDM2 (MDM2 proto-oncogene)
- E2F1 (E2F transcription factor 1)
- CDC6 (cell division cycle 6)
- MYT1 (myelin transcription factor 1)
- SMAD4 (SMAD family member 4)
- E2F4 (E2F transcription factor 4)
- CDH1 (cadherin 1)
- SKA2 (spindle and kinetochore associated complex subunit 2)

Gene list: PMC3250525__F3
Visualization of the quantity of genes differentially regulated by Gamma-tocotrienol (GT3) and Alpha-tocopherol (aTOC) using the KEGG cell cycle pathway (Pathway Figure Optical Character Recognition, )
Study: PMC3250525
Link: https://pfocr.wikipathways.org/figures/PMC3250525__F3.html
